# AGCCAAG

Organism: Arabidopsis thaliana
Source: miEAA, miRBase Seed family mature

microRNAs (10):
- ath-miR169a-5p
- ath-miR169b-5p
- ath-miR169c
- ath-miR169h
- ath-miR169i
- ath-miR169j
- ath-miR169k
- ath-miR169l
- ath-miR169m
- ath-miR169n
